# GOBP_CELL_PROLIFERATION_INVOLVED_IN_HEART_MORPHOGENESIS

Organism: Homo sapiens
Source: MSigDB 2026.2.Hs, GO biological process

cell proliferation involved in heart morphogenesis

Members (10):
- BMP10 (bone morphogenetic protein 10)
- BMPR2 (bone morphogenetic protein receptor type 2)
- HAND2 (heart and neural crest derivatives expressed 2)
- MIR20A (microRNA 20a)
- NACA (nascent polypeptide associated complex subunit alpha)
- NOTCH1 (notch receptor 1)
- PIM1 (Pim-1 proto-oncogene, serine/threonine kinase)
- RBPJ (recombination signal binding protein for immunoglobulin kappa J region)
- SMAD4 (SMAD family member 4)
- TBX3 (T-box transcription factor 3)

Exact source: GO:0061323
